rRNA transcription
Schizosaccharomyces pombe, Gene Ontology annotations

The synthesis of ribosomal RNA (rRNA), any RNA that forms part of the ribosomal structure, from a DNA template.

Identifier: GO:0009303
Parent terms: is a DNA-templated transcription; is a rRNA metabolic process
Child terms with annotated genes: nucleolar large rRNA transcription by RNA polymerase I (17); 5S class rRNA transcription by RNA polymerase III (3)
Aspect: biological process
Evidence codes: IDA direct assay

Genes annotated directly (1):
- cdc10 (DNA-binding transcription factor, MBF transcription factor complex subunit Cdc10): involved in, IDA PMID:16816948

Further genes annotated to more specific terms (20):
ker1, nuc1, rpa12, rpa2, rpa43, rpb10, rpb5, rpb6, rpb8, rpc10, rpc19, rpc40, rrn11, rrn5, rrn6, rrn7, sfc1, sfc3, sfc6, spp27
